APRACLONIDINE
Homo sapiens, Probes & Drugs

Targets (12):
- ADRA2A (adrenoceptor alpha 2A): agonist; biochemical pActivity 8.5; cellular pActivity 8.54
- TSHR (thyroid stimulating hormone receptor): biochemical pActivity 4.5
- ADRA1B (adrenoceptor alpha 1B): biochemical pActivity 6.75
- NFO: biochemical pActivity 5.0
- ADRA1D (adrenoceptor alpha 1D): biochemical pActivity 6.75
- HSD17B10 (hydroxysteroid 17-beta dehydrogenase 10): biochemical pActivity 5.9
- ADRA2B (adrenoceptor alpha 2B): agonist; biochemical pActivity 8.56; drug target
- NFKB1 (nuclear factor kappa B subunit 1): biochemical pActivity 4.55
- CHRM1 (cholinergic receptor muscarinic 1): biochemical pActivity 4.55
- ADRA2C (adrenoceptor alpha 2C): agonist; biochemical pActivity 7.52; cellular pActivity 7.52
- ADRA1A (adrenoceptor alpha 1A): biochemical pActivity 6.75
- BLM (BLM RecQ like helicase): biochemical pActivity 4.1
